Transcription factor: Lbx1 (ladybird homeobox 1)
Species: Mus musculus
Database: TFLink, small- and large-scale evidence

Targets (3):
- Lmx1a (LIM homeobox transcription factor 1 alpha)
- Pax3 (paired box 3)
- Satb2 (special AT-rich sequence binding protein 2)
